spindle (GO:0005819)
Mus musculus, miEAA, GO Annotations indirect mature

microRNAs (118):
mmu-let-7b-5p, mmu-let-7c-5p, mmu-miR-101a-3p, mmu-miR-101b-3p, mmu-miR-10a-5p, mmu-miR-10b-5p, mmu-miR-1192, mmu-miR-1194, mmu-miR-1195, mmu-miR-1199-5p, mmu-miR-122-5p, mmu-miR-124-3p, mmu-miR-125a-3p, mmu-miR-129-1-3p, mmu-miR-129-2-3p, mmu-miR-129-5p, mmu-miR-136-5p, mmu-miR-139-5p, mmu-miR-140-5p, mmu-miR-141-3p, mmu-miR-144-3p, mmu-miR-149-5p, mmu-miR-150-5p, mmu-miR-153-3p, mmu-miR-155-5p,
mmu-miR-15a-5p, mmu-miR-17-5p, mmu-miR-181a-5p, mmu-miR-182-5p, mmu-miR-1896, mmu-miR-1912-3p, mmu-miR-1933-3p, mmu-miR-1946a, mmu-miR-1946b, mmu-miR-199a-3p, mmu-miR-19a-3p, mmu-miR-19b-3p, mmu-miR-200a-3p, mmu-miR-203-3p, mmu-miR-204-5p, mmu-miR-214-3p, mmu-miR-223-3p, mmu-miR-24-3p, mmu-miR-26a-5p, mmu-miR-297a-5p, mmu-miR-298-5p, mmu-miR-29b-1-5p, mmu-miR-301b-3p, mmu-miR-3059-5p, mmu-miR-3066-5p,
mmu-miR-3067-5p, mmu-miR-3078-5p, mmu-miR-3089-5p, mmu-miR-30e-5p, mmu-miR-3100-3p, mmu-miR-3106-5p, mmu-miR-324-3p, mmu-miR-335-5p, mmu-miR-339-5p, mmu-miR-340-5p, mmu-miR-342-3p, mmu-miR-342-5p, mmu-miR-344d-3p, mmu-miR-344e-3p, mmu-miR-3473c, mmu-miR-3473d, mmu-miR-34a-5p, mmu-miR-34b-5p, mmu-miR-34c-5p, mmu-miR-362-5p, mmu-miR-363-5p, mmu-miR-377-3p, mmu-miR-384-3p, mmu-miR-410-3p, mmu-miR-425-5p,
mmu-miR-431-5p, mmu-miR-434-3p, mmu-miR-449a-5p, mmu-miR-449b, mmu-miR-449c-5p, mmu-miR-451a, mmu-miR-453, mmu-miR-466f-3p, mmu-miR-466f-5p, mmu-miR-466l-3p, mmu-miR-466q, mmu-miR-467f, mmu-miR-470-5p, mmu-miR-495-3p, mmu-miR-504-5p, mmu-miR-5101, mmu-miR-5106, mmu-miR-5125, mmu-miR-5135, mmu-miR-539-5p, mmu-miR-541-5p, mmu-miR-542-3p, mmu-miR-546, mmu-miR-582-5p, mmu-miR-664-3p,
mmu-miR-665-3p, mmu-miR-668-3p, mmu-miR-669c-3p, mmu-miR-669e-5p, mmu-miR-672-3p, mmu-miR-674-5p, mmu-miR-692, mmu-miR-694, mmu-miR-703, mmu-miR-704, mmu-miR-706, mmu-miR-709, mmu-miR-712-5p, mmu-miR-758-3p, mmu-miR-7b-5p, mmu-miR-876-3p, mmu-miR-876-5p, mmu-miR-9-5p
